Gene set: actin filament depolymerization (GO:0030042)
Species: Caenorhabditis elegans
Database: WormEnrichr library Coexpression Predicted GO Biological Process 2018
Set type: genes predicted for the term from their co-expression with genes already linked to it

Genes (200):
B0205.4, elli-1, cnt-2, ceh-34, ceh-31, trpp-1, srh-219, unc-50, hxk-1, mbk-2, mab-21, vab-1, unc-39, daz-1, atf-2, unc-3, ift-20, mig-17, gld-4, ehn-3, mls-1, cdc-25.2, sup-17, abcx-1, hmg-1.2,
gtf-2H3, npp-9, sqv-7, rpt-1, par-3, lpr-6, dab-1, F48F7.3, unc-42, mrp-4, pfn-1, fsn-1, lpr-4, aat-3, mlc-5, mex-5, lat-1, ebp-1, cpg-1, hlh-14, osm-12, rabr-1, egl-38, lst-4, skn-1,
wee-1.3, pst-1, abi-1, unc-69, mks-2, dma-1, C01F1.6, xbx-1, tmem-231, hmp-2, tbc-20, moc-1, mex-1, unc-98, mks-6, egl-27, dyf-1, tbx-2, zfp-1, ast-1, hrpk-1, F30F8.9, lpr-1, rme-2, nos-1,
nhx-1, arl-3, lgc-20, dnj-25, wts-1, bbs-1, rnp-8, pygl-1, T09F5.1, clh-5, mksr-2, csk-1, wip-1, sgn-1, zipt-11, cdc-48.1, npp-7, F57B9.1, gsp-1, hbl-1, Y71F9AR.2, lin-11, rin-1, ces-1, spk-1,
samp-1, hch-1, mel-11, pup-2, hmp-1, let-92, num-1, let-711, nhr-23, hlh-6, ccz-1, ceh-22, rab-5, pst-2, sqv-2, bro-1, mksr-1, egl-46, che-13, bus-18, ima-2, hlh-13, clhm-1, max-2, mig-13,
F41E7.2, kap-1, uba-5, daf-19, cye-1, zipt-7.1, pmk-3, jbts-14, lim-7, oma-2, hlh-15, mps-2, abch-1, grld-1, tol-1, puf-3, ergi-1, K07C11.10, nipi-4, bbs-2, sec-16A.1, tbc-3, ntl-9, Y57G11C.22, apx-1,
ebp-2, vbh-1, cpg-2, ZK792.7, zyg-11, cdc-42, rml-1, mks-3, dyf-18, lin-28, rgl-1, nphp-1, glr-8, spe-39, unc-115, nstp-10, lgl-1, hyl-1, cap-1, cgh-1, F14B4.1, sec-61.A, smp-1, gfat-2, C33A11.2,
puf-5, fkh-2, erd-2.1, mig-1, lgc-27, sqv-5, che-2, vacl-14, spn-4, dhhc-4, bus-17, sfrp-1, fax-1, D1005.2, gfat-1, sel-11, ptr-2, gld-1, chin-1, ttr-52, ifta-2, efa-6, M04F3.5, sgt-1, rab-11.1
